Set: EPIGALLOCATECHIN GALLATE
Species: Homo sapiens
Database: Harmonizome dataset DGIdb Drug Targets 2026
Link: https://dgidb.org/results?searchType=drug&searchTerms=EPIGALLOCATECHIN GALLATE
Set type: drug
Association: protein-drug associations by data aggregation and curation
Measurement: association by data aggregation

Genes (34):
- COIL (coilin)
- TP73 (tumor protein p73)
- TAS2R5 (taste 2 receptor member 5)
- GJA1 (gap junction protein alpha 1)
- SQLE (squalene epoxidase)
- HMGB1 (high mobility group box 1)
- APOB (apolipoprotein B)
- HGF (hepatocyte growth factor)
- KCNJ11 (potassium inwardly rectifying channel subfamily J member 11)
- MMP14 (matrix metallopeptidase 14)
- DYRK1A (dual specificity tyrosine phosphorylation regulated kinase 1A)
- ALB (albumin)
- CSF2 (colony stimulating factor 2)
- KAT2B (lysine acetyltransferase 2B)
- ABCC1 (ATP binding cassette subfamily C member 1 (ABCC1 blood group))
- SLC2A4 (solute carrier family 2 member 4)
- EP300 (EP300 lysine acetyltransferase)
- ELANE (elastase, neutrophil expressed)
- BACE1 (beta-secretase 1)
- FASN (fatty acid synthase)
- MMP2 (matrix metallopeptidase 2)
- MET (MET proto-oncogene, receptor tyrosine kinase)
- NFKB1 (nuclear factor kappa B subunit 1)
- ERBB2 (erb-b2 receptor tyrosine kinase 2)
- RECQL (RecQ like helicase)
- APEX1 (apurinic/apyrimidinic endodeoxyribonuclease 1)
- POLB (DNA polymerase beta)
- NFE2L2 (NFE2 like bZIP transcription factor 2)
- CYP3A4 (cytochrome P450 family 3 subfamily A member 4)
- KDM4E (lysine demethylase 4E)
- BAZ2B (bromodomain adjacent to zinc finger domain 2B)
- MAPT (microtubule associated protein tau)
- EHMT2 (euchromatic histone lysine methyltransferase 2)
- AR (androgen receptor)
